# metanephric nephron tubule morphogenesis

Organism: Mus musculus
Source: Gene Ontology annotations
Aspect: biological process
Evidence codes: IEP expression pattern; IMP mutant phenotype

The process in which the anatomical structures of a metanephric nephron tubule are generated and organized. A metanephric nephron tubule is an epithelial tube that is part of the metanephric nephron, the functional part of the metanephros.

Genes annotated directly (3):
- Lgr4 (leucine-rich repeat-containing G protein-coupled receptor 4): involved in, IMP PMID:21523854
- Hes1 (hes family bHLH transcription factor 1): involved in, IEP PMID:15465493
- Hes5 (hes family bHLH transcription factor 5): involved in, IEP PMID:15465493

Further genes annotated to more specific terms (5):
- Pkd1 (polycystin 1, transient receptor potential channel interacting)
- Sox9 (SRY (sex determining region Y)-box 9)
- Pax8 (paired box 8)
- Pax2 (paired box 2)
- Sox8 (SRY (sex determining region Y)-box 8)

Identifier: GO:0072282
Parent terms: is a nephron tubule morphogenesis; is a metanephric tubule morphogenesis; part of metanephric nephron tubule development; part of metanephric nephron morphogenesis
Child terms with annotated genes: metanephric distal tubule morphogenesis (1); metanephric nephron tubule formation (4)
